METHOXYCHLOR
Homo sapiens, Probes & Drugs

Targets (5):
- ALDH1A1 (aldehyde dehydrogenase 1 family member A1): biochemical pActivity 4.85
- TDP1 (tyrosyl-DNA phosphodiesterase 1): biochemical pActivity 4.65
- AR (androgen receptor): biochemical pActivity 4.55
- TSHR (thyroid stimulating hormone receptor): biochemical pActivity 4.4
- LEF: biochemical pActivity 5.1
